Set: 19454749-Table1
Species: Homo sapiens
Database: Harmonizome dataset GeneSigDB Published Gene Signatures
Study: PMID:19454749
Link: http://genesigdb.org/genesigdb/signaturedetail.jsp?signatureId=19454749-Table1
Set type: PubMedID
Association: gene-PubMedID associations by PubMedID of publication reporting gene signature
Measurement: association by data aggregation

Genes (76):
- TNF (tumor necrosis factor)
- ADORA2A (adenosine A2a receptor)
- CFB (complement factor B)
- NCF1 (neutrophil cytosolic factor 1)
- CCL5 (C-C motif chemokine ligand 5)
- ALDOA (aldolase, fructose-bisphosphate A)
- SLC7A5 (solute carrier family 7 member 5)
- IL12B (interleukin 12B)
- PFKP (phosphofructokinase, platelet)
- VEGFA (vascular endothelial growth factor A)
- ADM (adrenomedullin)
- TNS1 (tensin 1)
- IL23A (interleukin 23 subunit alpha)
- SLC2A5 (solute carrier family 2 member 5)
- TNIP2 (TNFAIP3 interacting protein 2)
- SERPINB2 (serpin family B member 2)
- TNFRSF1B (TNF receptor superfamily member 1B)
- IGFBP6 (insulin like growth factor binding protein 6)
- CCR7 (C-C motif chemokine receptor 7)
- WNT5A (Wnt family member 5A)
- EGLN3 (egl-9 family hypoxia inducible factor 3)
- STAT4 (signal transducer and activator of transcription 4)
- ERO1A (endoplasmic reticulum oxidoreductase 1 alpha)
- RIPK2 (receptor interacting serine/threonine kinase 2)
- NFKBIA (NFKB inhibitor alpha)
- MMP7 (matrix metallopeptidase 7)
- CCL20 (C-C motif chemokine ligand 20)
- TIMP1 (TIMP metallopeptidase inhibitor 1)
- CXCR4 (C-X-C motif chemokine receptor 4)
- SERPINE1 (serpin family E member 1)
- ENO2 (enolase 2)
- SLC2A6 (solute carrier family 2 member 6)
- BNIP3L (BCL2 interacting protein 3 like)
- IL1A (interleukin 1 alpha)
- PTGS2 (prostaglandin-endoperoxide synthase 2)
- MIF (macrophage migration inhibitory factor)
- CXCL8 (C-X-C motif chemokine ligand 8)
- CSF2 (colony stimulating factor 2)
- IER3 (immediate early response 3)
- TRAF1 (TNF receptor associated factor 1)
- ELL2 (elongation factor for RNA polymerase II 2)
- DDIT4 (DNA damage inducible transcript 4)
- CXCL1 (C-X-C motif chemokine ligand 1)
- IL18 (interleukin 18)
- CXCL2 (C-X-C motif chemokine ligand 2)
- F3 (coagulation factor III, tissue factor)
- ANPEP (alanyl aminopeptidase, membrane)
- HMOX1 (heme oxygenase 1)
- SLC2A3 (solute carrier family 2 member 3)
- BTG1 (BTG anti-proliferation factor 1)
- RELA (RELA proto-oncogene, NF-kB subunit)
- NDRG1 (N-myc downstream regulated 1)
- TREM1 (triggering receptor expressed on myeloid cells 1)
- ANGPT2 (angiopoietin 2)
- PFKFB3 (6-phosphofructo-2-kinase/fructose-2,6-biphosphatase 3)
- TNFAIP6 (TNF alpha induced protein 6)
- HSPA1B (heat shock protein family A (Hsp70) member 1B)
- NFKBIE (NFKB inhibitor epsilon)
- IRAK3 (interleukin 1 receptor associated kinase 3)
- CLCF1 (cardiotrophin like cytokine factor 1)
- CA12 (carbonic anhydrase 12)
- STAT6 (signal transducer and activator of transcription 6)
- IL6 (interleukin 6)
- SLC2A1 (solute carrier family 2 member 1)
- TNFAIP3 (TNF alpha induced protein 3)
- EGLN1 (egl-9 family hypoxia inducible factor 1)
- ALDOC (aldolase, fructose-bisphosphate C)
- MAP3K8 (mitogen-activated protein kinase kinase kinase 8)
- ETS2 (ETS proto-oncogene 2, transcription factor)
- HK1 (hexokinase 1)
- IL1B (interleukin 1 beta)
- HILPDA (hypoxia inducible lipid droplet associated)
- CCL3 (C-C motif chemokine ligand 3)
- ADAM8 (ADAM metallopeptidase domain 8)
- EDN1 (endothelin 1)
- NFKB2 (nuclear factor kappa B subunit 2)
